unfolded protein response variant
Caenorhabditis elegans, WormBase phenotype annotations

Animals exhibit variations in any of the series of molecular signals generated as a consequence of the presence of unfolded proteins in the endoplasmic reticulum (ER) and or the mitochondria, compared to control. One such response is the increase in expression of chaperones.

Identifier: WBPhenotype:0001719
Parent terms: is a cell stress response variant; is a protein metabolism variant

Genes whose perturbation gives this phenotype (89):
- algn-5 (Dolichyl-phosphate beta-glucosyltransferase;dolichyl-phosphate beta-glucosyltransferase): (RNAi) WBPaper00045573
- dad-1 (Dolichyl-diphosphooligosaccharide--protein glycosyltransferase subunit dad-1): (RNAi) WBPaper00045573
- algn-11 (GDP-Man:Man(3)GlcNAc(2)-PP-Dol alpha-1,2-mannosyltransferase): (RNAi) WBPaper00045573
- agr-1 (Agrin): (RNAi) WBPaper00063999
- dpy-11 (Thioredoxin-related transmembrane protein 1): (RNAi) WBPaper00053771
- der-2 (Derlin-2): (RNAi) WBPaper00033458
- algn-13 (UDP-N-acetylglucosamine transferase subunit ALG13): (RNAi) WBPaper00045573
- uncp-18 (Syntaxin-binding protein 1): (RNAi) WBPaper00063999
- cox-4 (Cytochrome c oxidase subunit 4): (RNAi) WBPaper00029298
- xbp-1 (X-box-binding protein 1): (allele) WBPaper00030877; (RNAi) WBPaper00005044; (RNAi) WBPaper00005036; 1 more
- hsp-75 (Histidine kinase/HSP90-like ATPase domain-containing protein): (RNAi) WBPaper00033458
- nuo-2 (NADH dehydrogenase): (RNAi) WBPaper00029298
- bgnt-1.8 (B3GNT1, Beta-1,3-N-acetylGucosamiNylTransferase 1, homolog): (RNAi) WBPaper00063999
- stt-3 (Dolichyl-diphosphooligosaccharide--protein glycosyltransferase subunit stt-3): (RNAi) WBPaper00045573
- atp-3 (Oligomycin sensitivity conferral protein): (RNAi) WBPaper00029298
- hsp-60 (Chaperonin homolog Hsp-60, mitochondrial;Heat shock protein 60): (RNAi) WBPaper00035985
- phb-2 (Mitochondrial prohibitin complex protein 2): (RNAi) WBPaper00042576
- pek-1 (Eukaryotic translation initiation factor 2-alpha kinase pek-1): (RNAi) WBPaper00042360
- rnf-121 (E3 ubiquitin ligase rnf-121): (allele) WBPaper00036076
- Y95D11A.3 (BZIP domain-containing protein): (RNAi) WBPaper00063999
- atfs-1 (Stress activated transcription factor atfs-1): (allele) WBPaper00042171; (RNAi) WBPaper00035985; (RNAi) WBPaper00058828
- ndub-7 (NADH dehydrogenase): (RNAi) WBPaper00029298
- algn-7 (UDP-N-acetylglucosamine--dolichyl-phosphate N-acetylglucosaminephosphotransferase): (RNAi) WBPaper00045573
- eat-2 (Neuronal acetylcholine receptor subunit eat-2): (allele) WBPaper00057204
- lin-13 (Zinc finger protein lin-13): (RNAi) WBPaper00063999
- sel-2 (Putative neurobeachin homolog): (RNAi) WBPaper00063999
- ero-1 (Endoplasmic oxidoreductin;Endoplasmic reticulum oxidoreductin-1): (RNAi) WBPaper00046403
- vit-6 (Vitellogenin-6): (allele) WBPaper00051305
- ostb-1 (Dolichyl-diphosphooligosaccharide--protein glycosyltransferase 48 kDa subunit): (RNAi) WBPaper00045573
- dpm-1 (Dolichol-phosphate mannosyltransferase subunit 1): (RNAi) WBPaper00045573
- mrpl-47 (Large ribosomal subunit protein uL29m): (RNAi) WBPaper00029298
- C29E4.12 (Protein FMC1 homolog): (RNAi) WBPaper00063999
- Y32F6B.5 (ncRNA): (allele) WBPaper00031857
- nduf-7 (putative NADH dehydrogenase): (RNAi) WBPaper00046863
- C06A1.9 (ncRNA): (allele) WBPaper00038083
- vit-4 (Vitellogenin-4): (allele) WBPaper00051305
- T22C1.1 (UBR-type domain-containing protein): (RNAi) WBPaper00063999
- C30F12.2 (ATPase N2B): (allele) WBPaper00055419; (RNAi) WBPaper00055419
- vpr-1 (Major sperm protein): (RNAi) WBPaper00063999
- ufd-2 (Ubiquitin conjugation factor E4 ufd-2): (allele) WBPaper00038083
- metl-5 (rRNA N(6)-adenosine-methyltransferase metl-5): (allele) WBPaper00060820
- rpl-36 (Large ribosomal subunit protein eL36): (RNAi) WBPaper00043917
- egl-9 (Hypoxia-inducible factor prolyl hydroxylase): (allele) WBPaper00035580
- gon-1 (A disintegrin and metalloproteinase with thrombospondin motifs gon-1;Peptidase M12B domain-containing protein): (allele) WBPaper00040883
- frh-1 (Frataxin, mitochondrial): (RNAi) WBPaper00029298
- ykt-6 (synaptobrevin family protein): (RNAi) WBPaper00045573
- sel-1 (S5 DRBM domain-containing protein): (RNAi) WBPaper00046403
- ire-1 (Serine/threonine-protein kinase;non-specific serine/threonine protein kinase): (allele) WBPaper00030877; (allele) WBPaper00032521; (RNAi) WBPaper00005036; 2 more
- pdi-6 (Protein disulfide-isomerase A6 homolog): (RNAi) WBPaper00044826
- crt-1 (Calreticulin): (allele) WBPaper00030877
- Y95D11A.1 (Large ribosomal subunit protein mL52): (RNAi) WBPaper00063999
- manf-1 (Mesencephalic astrocyte-derived neurotrophic factor homolog): (allele) WBPaper00055101
- cdc-48.2 (Transitional endoplasmic reticulum ATPase homolog 2): (RNAi) WBPaper00029196
- crp-1 (Cdc-42 Related Protein): (allele) WBPaper00031857
- let-756 (Protein let-756): (RNAi) WBPaper00063999
- spg-7 (AFG3-like protein spg-7): (RNAi) WBPaper00035985; (RNAi) WBPaper00045732; (RNAi) WBPaper00062467
- cox-7C (Cytochrome c oxidase polypeptide VIIc): (RNAi) WBPaper00029298
- smut-1 (Synthetic MUTator): (allele) WBPaper00030877
- T09A5.5 (uncharacterized protein): (RNAi) WBPaper00063999
- cdc-48.1 (Transitional endoplasmic reticulum ATPase homolog 1): (allele) WBPaper00038083; (RNAi) WBPaper00029196
- R04F11.5 (Mitochondrial import inner membrane translocase subunit Tim29): (RNAi) WBPaper00063999
- hsp-6 (Heat shock protein hsp-6): (RNAi) WBPaper00035985; (RNAi) WBPaper00029298
- pals-14 (Protein containing ALS2cr12 (ALS2CR12) signature): (RNAi) WBPaper00063999
- vit-2 (Vitellogenin-2): (allele) WBPaper00051305
- algn-2 (Alpha-1,3/1,6-mannosyltransferase ALG2): (RNAi) WBPaper00045573
- pifk-1B (Phosphatidylinositol 4-kinase beta): (RNAi) WBPaper00043917
- algn-14 (UDP-N-acetylglucosamine transferase subunit ALG14): (RNAi) WBPaper00045573
- cyc-1 (Cytochrome c domain-containing protein): (RNAi) WBPaper00029298
- cup-2 (Derlin-1): (RNAi) WBPaper00033458
- Y61A9LA.10 (Bms1-type G domain-containing protein): (RNAi) WBPaper00063999
- prx-3 (Peroxisomal biogenesis factor 3): (RNAi) WBPaper00063999
- rgs-2 (RGS domain-containing protein;Regulator of G-protein signaling rgs-2): (RNAi) WBPaper00054178
- prx-12 (Peroxisome assembly protein 12): (RNAi) WBPaper00063999
- vit-5 (Vitellogenin-5): (allele) WBPaper00051305
- pdi-2 (Protein disulfide-isomerase 2): (RNAi) WBPaper00044826
- vps-13D (Ricin B-type lectin domain-containing protein): (allele) WBPaper00063999
- blmp-1 (B lymphocyte-induced maturation protein 1 homolog): (RNAi) WBPaper00056441
- isp-1 (Cytochrome b-c1 complex subunit Rieske, mitochondrial): (RNAi) WBPaper00029298
- C29E4.10 (Putative galactocerebrosidase): (RNAi) WBPaper00063999
- rtcb-1 (RNA-splicing ligase RtcB homolog): (allele) WBPaper00045971
- txt-6 (transcellular chaperone signaling (x)cross tissue): (RNAi) WBPaper00063999
- R53.4 (Putative ATP synthase subunit f, mitochondrial): (RNAi) WBPaper00029298
- K12H4.6 (uncharacterized protein): (RNAi) WBPaper00063999
- F13G3.7 (SLC (SoLute Carrier) homolog): (RNAi) WBPaper00029298
- sdhb-1 (Succinate dehydrogenase): (RNAi) WBPaper00029298
- F26E4.14 (ncRNA): (RNAi) WBPaper00045732; (RNAi) WBPaper00029298
- gst-23 (Glutathione S-transferase): (RNAi) WBPaper00063999
- cox-5B (COX5B-domain-containing protein): (RNAi) WBPaper00045732; (RNAi) WBPaper00029298
- alkb-1 (Fe2OG dioxygenase domain-containing protein): (RNAi) WBPaper00057256
